2-aminoadipate transaminase activity (GO:0047536)
Homo sapiens, miEAA, GO Annotations indirect mature

microRNAs (2):
hsa-miR-103a-3p hsa-miR-16-5p
